Organism: Gallus gallus
Source: miRDB v6.0
Method: targets predicted by MirTarget, scored from 50 to 100; a score above 80 is most likely real

Predicted targets, score 80 to 90 (10):
- ABHD3 (abhydrolase domain containing 3)
- ACSM4 (acyl-CoA synthetase medium-chain family member 4)
- ATM (ATM serine/threonine kinase)
- EHF (ETS homologous factor)
- ERG (ETS transcription factor ERG)
- LOC124416954 (heat shock 70 kDa protein 12A-like)
- PER2 (period circadian clock 2)
- RELL1 (RELT like 1)
- TBC1D22A (TBC1 domain family member 22A)
- TMEM55A (transmembrane protein 55A)

Predicted targets, score 90 to 100 (7):
- BCAR3 (BCAR3 adaptor protein, NSP family member)
- C1D (C1D nuclear receptor corepressor)
- IRF8 (interferon regulatory factor 8)
- MTUS2 (microtubule associated tumor suppressor candidate 2)
- NDEL1 (nudE neurodevelopment protein 1 like 1)
- ZFC3H1 (zinc finger C3H1-type containing)
- ZNF76 (zinc finger protein 76)

Transcript models since retired from RefSeq, score 80 or more (16):
- XM_421333
- XM_004935021
- XM_015289957
- XM_015290709
- XM_004936591
- XM_004939768
- XM_004935020
- XM_015276804
- XM_015276807
- XM_015290715
- XM_015276802
- XM_015276808
- XM_015290710
- XM_015276805
- XM_004935019
- XM_015299011

microRNA: gga-miR-7473-3p
